Organism: Homo sapiens
Source: Harmonizome dataset DisGeNET Gene-Disease Associations
Set type: disease
Association: gene-disease associations curated from genetic association studies
Measurement: genetic association by data aggregation from genome-wide association and other genetic association studies

Genes (70):
DLGAP4, MUC19, MUC5B, PES1, KCND3, STUB1, SYNE1, SYNCRIP, TLR9, MGME1, MUC5AC, LAMA1, MMP9, SIL1, GAD1, ATP2B3, FLNC, XK, SHC1, IL1A, SETX, ATP8A2, NAA50, CACNA1A, DNMT1,
ESR1, HSD11B1, BRD2, MUL1, NLRP1, WDR81, RNF216, SERPINA5, CAMTA1, FMR1, PPP2R2B, ELF2, C9orf72, RTEL1, HTN1, APTX, PRL, PRKN, TNF, CA8, VLDLR, FXN, SACS, MUC1, ATCAY,
ESR2, PNPLA6, MUC7, RFC1, HDAC9, INS, MAP1LC3C, SEL1L, MAPK3, OTUD4, TRPC3, MUC2, MDM2, VEGFA, PDYN, KCNJ10, CWF19L1, GNRH1, FGF7, CBLL2

Gene set: Cerebellar Ataxia
A cerebellar disease characterized by ataxia originating in the cerebellum. (Human Disease Ontology, DOID_0050753)
Link: https://www.disgenet.org/browser/0/1/0/C1832585
